Disease: premature ejaculation
Species: Rattus norvegicus
Database: Alliance of Genome Resources disease annotations
Description: The emission of SEMEN and seminal fluid during the act of preparation for sexual intercourse, i.e. before there is penetration, or shortly after penetration.
Identifier: DOID:13709
Synonyms: Ejaculatio Praecox; Premature Ejaculations
Parent terms: is a psychosexual disorder; is a sexual dysfunction
Evidence codes: IEP expression pattern

Associated genes (2):
- Bdnf (brain-derived neurotrophic factor): marker, IEP PMID:34384732
- Tph2 (tryptophan hydroxylase 2): marker, IEP PMID:34384732; IEP PMID:34874128
